# superpathway of glutathione metabolism (truncated γ-glutamyl cycle)

Organism: Saccharomyces cerevisiae
Source: YeastCyc, ConsensusPathDB

Genes (3):
GSH2, GSH1, DUG1
